Anchoring fibril formation
Homo sapiens, miEAA, miRPathDB Reactome mature

microRNAs (3):
- hsa-miR-146a-5p
- hsa-miR-29b-3p
- hsa-miR-29c-3p
